GO term: tachykinin receptor activity
Species: Sus scrofa
Database: Gene Ontology annotations
Description: Combining with a tachykinin neuropeptide and transmitting the signal across the membrane by activating an associated G-protein.
Identifier: GO:0004995
Parent terms: is a neuropeptide receptor activity
Child terms with annotated genes: substance P receptor activity (1); substance K receptor activity (1); neuromedin K receptor activity (1)
Aspect: molecular function
Evidence codes: IBA biological aspect of ancestor; IEA electronic annotation

Genes annotated directly (3):
- TACR1 (tachykinin receptor 1): enables, IEA
- TACR2 (tachykinin receptor 2): enables, IEA
- TACR3 (tachykinin receptor 3): enables, IEA; IBA
